Relations of Homo sapiens H2AC7 in curated interaction databases, through Pathway Commons

H2AC7 interacts with BIRC3 (BioGRID) [PMID 30948266]; CBX1 (IntAct) [PMID 21888893]; CBX3 (IntAct) [PMID 21888893]; CENPA (BioGRID) [PMID 15009096]; CHMP4C (BioGRID) [PMID 31586073]; CIT (BioGRID) [PMID 31586073]; CTBP1 (IntAct) [PMID 31041561]; DDX3X (IntAct) [PMID 22810585]; DLST (IntAct/BioGRID) [PMID 29128334]; DPF2 (BioGRID) [PMID 28533407]; EEF1A1 (BioGRID) [PMID 22939629]; EIF4A3 (IntAct/BioGRID) [PMID 23084401]; ELK4 (IntAct/BioGRID) [PMID 31980649]; FANCD2 (BioGRID) [PMID 31180492]; FBXW7 (BioGRID) [PMID 25720964]; FN1 (BioGRID) [PMID 19738201]; GSK3A (IntAct/BioGRID) [PMID 30824926]; GSK3B (IntAct/BioGRID) [PMID 30824926]; H1-2 (BioGRID) [PMID 22939629]; H2AZ2 (BioGRID) [PMID 22939629]; H2BC1 (IntAct) [PMID 27992841]; H2BC21 (BioGRID) [PMID 35271311]; H2BC3 (BioGRID) [PMID 22939629]; H3C1 (IntAct) [PMID 27992841]; H3C10 (IntAct) [PMID 27992841].
H2AC7 interacts with H3C11 (IntAct) [PMID 27992841]; H3C12 (IntAct) [PMID 27992841]; H3C2 (IntAct) [PMID 27992841]; H3C3 (IntAct) [PMID 27992841]; H3C4 (IntAct) [PMID 27992841]; H3C6 (IntAct) [PMID 27992841]; H3C7 (IntAct) [PMID 27992841]; H3C8 (IntAct) [PMID 27992841]; H4C1 (IntAct/BioGRID) [PMID 27992841, 30804502]; H4C11 (IntAct/BioGRID) [PMID 27992841, 30804502]; H4C12 (IntAct/BioGRID) [PMID 27992841, 30804502]; H4C13 (IntAct/BioGRID) [PMID 27992841, 30804502]; H4C14 (IntAct/BioGRID) [PMID 27992841, 30804502]; H4C15 (IntAct/BioGRID) [PMID 27992841, 30804502]; H4C16 (IntAct/BioGRID) [PMID 27992841, 30804502]; H4C2 (IntAct/BioGRID) [PMID 27992841, 30804502]; H4C3 (IntAct/BioGRID) [PMID 27992841, 30804502]; H4C4 (IntAct/BioGRID) [PMID 27992841, 30804502]; H4C5 (IntAct/BioGRID) [PMID 27992841, 30804502]; H4C6 (IntAct/BioGRID) [PMID 27992841, 30804502]; H4C8 (IntAct/BioGRID) [PMID 27992841, 30804502]; H4C9 (IntAct/BioGRID) [PMID 27992841, 30804502]; HEXIM1 (BioGRID) [PMID 29845934]; HNF4A (BIND) [PMID 14988562]; HNRNPD (BioGRID) [PMID 26318153].
H2AC7 interacts with HSD17B10 (IntAct/BioGRID) [PMID 29128334]; JUN (IntAct) [PMID 25609649]; KIF20A (BioGRID) [PMID 31586073]; KPNA4 (IntAct) [PMID 22810585]; LARP7 (BioGRID) [PMID 26725010, 29845934]; LIN28A (IntAct) [PMID 34816099]; LUZP4 (BioGRID) [PMID 25662211]; MAGOH (IntAct/BioGRID) [PMID 23084401]; MCM2 (BioGRID) [PMID 25963833]; MCM5 (BioGRID) [PMID 25963833]; MEPCE (BioGRID) [PMID 29845934]; NEK4 (IntAct/BioGRID) [PMID 25798074]; NFATC1 (IntAct/BioGRID) [PMID 25609649]; NUMA1 (BioGRID) [PMID 35271311]; PINK1 (BioGRID) [PMID 31300519]; PLEKHA4 (BioGRID) [PMID 31091453]; PRKCB (IntAct/BioGRID) [PMID 31980649]; PXN (BIND) [PMID 15163412]; RAD18 (BioGRID) [PMID 31076518]; RBM39 (BioGRID) [PMID 28302793]; RPL18 (BioGRID) [PMID 22939629]; RPL37A (BioGRID) [PMID 22939629]; RPL7 (BioGRID) [PMID 22939629]; RPLP0P6 (BioGRID) [PMID 22939629]; RPS13 (BioGRID) [PMID 22939629].
H2AC7 interacts with RPS15A (BioGRID) [PMID 22939629]; RPS23 (BioGRID) [PMID 22939629]; RPS24 (BioGRID) [PMID 22939629]; RPS3 (BioGRID) [PMID 22939629]; RPS4X (BioGRID) [PMID 22939629]; RPS6 (BioGRID) [PMID 22939629]; SDHA (IntAct/BioGRID) [PMID 29128334]; SLC16A11 (IntAct) [PMID 28666119]; SLFN11 (BioGRID) [PMID 33536335]; SOX2 (BioGRID) [PMID 34732716]; TOMM70 (IntAct) [PMID 36217030]; TRIM67 (BioGRID) [PMID 36215168]; VCAM1 (BioGRID) [PMID 19738201]; VIRMA (BioGRID) [PMID 29507755]; ZC3H18 (IntAct/BioGRID) [PMID 29298432].